Stickler syndrome 2
Homo sapiens, Alliance of Genome Resources disease annotations

A Stickler syndrome that has material basis in heterozygous mutation in the COL11A1 gene on chromosome 1p21.

Identifier: DOID:0080675
Synonyms: Stickler syndrome, beaded vitreous type; Stickler syndrome, type 2; Stickler Syndrome, Type II; Stickler syndrome, vitreous type 2; STL2
Parent terms: is a autosomal dominant disease; is a Stickler syndrome; is a vitreous detachment
Evidence codes: IAGP association of genotype and phenotype; IEA electronic annotation

Associated genes (1):
- COL11A1 (collagen type XI alpha 1 chain): implicated, IAGP | implicated via orthology, IEA based on Col11a1 (Mmu)
